Organism: Caenorhabditis elegans
Source: Gene Ontology annotations
Aspect: cellular component
Evidence codes: IBA biological aspect of ancestor

Genes annotated directly (2):
- sptl-2: part of, IBA
- sptl-3: part of, IBA

GO term: serine palmitoyltransferase complex
A protein complex that catalyses the condensation of L-serine with palmitoyl-CoA to form 3-ketosphinganine, the sphingoid base which is the starting point for all sphingolipids. In bacteria the enzyme is a cytoplasmic homodimer, whereas in eukaryotes the enzyme is a multiprotein complex localised to the endoplasmic reticulum. The eukaryotic complex consists of catalytic components (SPTLC1, SPTLC2 and SPTLC3 in humans; LCB1 and LCB2 in S. cerevisiae) and regulatory components, which include activators (SPTSSA/SPTSSB in humans, TSC3 in S. cerevisiae) and negative regulators (ORMDL1/ORMDL2/ORMDL3 in humans, ORM1/2 in S. cerevisiae ).
Identifier: GO:0017059
Parent terms: is a palmitoyltransferase complex
